# regulation of cardiac cell fate specification

Organism: Sus scrofa
Source: Gene Ontology annotations
Aspect: biological process
Evidence codes: IEA electronic annotation

Any process that modulates the frequency, rate or extent of cardiac cell fate specification.

Genes annotated directly (1):
- SOX17 (SRY-box transcription factor 17): involved in, IEA

Identifier: GO:2000043
Parent terms: is a regulation of cell fate specification; is a regulation of cardiocyte differentiation
Regulates: regulates cardiac cell fate specification
